Organism: Homo sapiens
Source: Harmonizome dataset DisGeNET Gene-Disease Associations
Set type: disease
Association: gene-disease associations curated from genetic association studies
Measurement: genetic association by data aggregation from genome-wide association and other genetic association studies

Genes (14):
ABL1 ANPEP BAALC BCR CD34 DEK EPO ERG IGFBP7 KIT MPO NR3C1 NUP214 SET

Gene set: Infant Acute Undifferentiated Leukemia
Link: https://www.disgenet.org/browser/0/1/0/C4288892
